DRAP1 (DR1 associated protein 1)
Homo sapiens, ChEA3 tissue library, retina

Content: genes co-expressed with the factor in samples of this tissue

Co-expressed genes (300):
RIN1, CCDC85B, LGALS1, NIBAN2, IKBKE, FOSL1, EMP3, MT1E, POLR2L, CKLF-CMTM1, NRGN, IFNWP19, G6PD, CFL1, PLIN3, FHL2, IKBKG, S100A16, NKX2-5, NQO1, PLEKHN1, LMNA, WBP1LP2, FHOD1, GPR176,
CBR3, ANXA2, NHERF2, VAMP5, AXL, PPP1R14B, FADD, TOR4A, SZRD1, STC2, RARG, FLOT1, C11orf68, BAG3, C12orf75, UCN2, CD59, IGFBP6, MSRB3, CAVIN1, RHOC, TAGLN2, TNFRSF12A, PLCB3, ARPC1B,
S100A3, GNAI2, STK17A, VEGFC, CCM2, CD151, RAB43, HMGA1, TWF2, ILK, CAV1, TOMM34, ANO10, ADISSP, REXO2, NT5E, CARD19, AP2S1, ARPC4, PNPLA2, RASA3, ICAM3, TAX1BP3, CITED2, TGFB1I1,
TMEM171, TWIST1, EIF5A, GAS2L1, ADK, CSF1, TNFRSF1A, DOK1, PHLDA2, FOXD1, STEAP1, ULBP2, ISG15, MYL6, STBD1, AHRR, MYOF, ADAMTSL1, PSME1, KCNN4, RP11-598D12.4, SLC2A4RG, INHBA, TWIST2, CLCF1,
ETHE1, SIPA1, ADAT3, QSOX1, TNS2, PRELID1, DECR2, MT2A, CCDC102A, LRRC8E, SYNJ2, CMTM7, TXNRD1, VASP, RPS6KA4, TRIM6-TRIM34, FOXC2, CAP1, FXYD5, NACC1, EVA1B, ARPC1A, STAT6, EIF6, FLNA,
GSTO1, TNIP2, FAH, ARHGAP18, TK1, PLEKHF1, CALHM2, RAB35, AVEN, YBX1P2, PCED1B, RP13-128O4.3, RP11-686D22.3, HDAC7, TRIM8, AP1S1, KCNJ5-AS1, KIF20A, CD44, MLPH, CLIC1, GJD3, RABEP2, RPSAP5, PDCD1LG2,
ALG1L6P, LMO7, PPM1F, IFNE, NANS, IFNA1, GLIPR1, PDLIM7, RP11-603B24.2, MSN, GLIS1, DNMBP, ANXA7, ZNF511, BAX, WNT5B, TLN1, NELFB, FCRLB, ZNF668, MAP7D1, PRR16, NMI, RPS9P1, BATF3,
ANTXR2, CDH13, MPG, RGS4, MRPL51, RRS1, DCBLD1, GBP3, FHL3, CD58, BRMS1, ELK3, CTTN, CDC42EP3, HRAS, UBA7, IRAK1, PKM, WDR1, RP11-321N4.5, PTGER4, CAPN2, CDKN2A, ITGA3, PCDHGA11,
GNA12, ZYX, HPS6, FBXL8, HEXIM1, CREB3L1, SIX1, TM4SF1, DDX54, POLD4, CPNE7, ARHGEF1, MBNL1, HTATSF1P2, CTD-2583A14.10, TUBB6, GRK6, UBE2J2, CSPG4P13, ANXA1, RP11-261C10.7, TRADD, HPCAL1, KCNIP3, PFN1,
EVA1A, PPP1CA, PLAC1, FOXA1, ACOT2, ITPKA, MBOAT7, RP11-5A19.5, MRPL52, TLR4, MAP7D3, YY2, IKBKGP1, TAP2, ABHD16B, RP11-864G5.1, ARTN, SAE1, ECI2, PLK2, TUBGCP2, RP11-686D22.7, CAPN15, SH3BP4, DTYMK,
PSMB10, GPR39, SERPINB8, CTB-50L17.10, FAS, PFDN1, EFHD2, CCND3, RHBDF1, VCL, SORBS3, FRMD6, ARSJ, MSMP, NKX3-2, ARHGDIA, RP1-199J3.5, UAP1, NCEH1, CCBE1, RALB, VIM, RPSAP9, CLMP, LMNB2,
PRMT2IP, TICAM2, NDUFAF8, SPATC1L, CSRP1, GGN, RP11-550F7.1, CDC37, ERLIN1, SH2B3, ARL6IP4, RAB11FIP5, TNK2, TMEM256-PLSCR3, SYDE1, CMKLR2, YIF1B, POLR2E, HYI, S100A13, NMT2, GREM1, RRAS, CBR1, DDA1
